cellular pigmentation
Gallus gallus, Gene Ontology annotations

The deposition or aggregation of coloring matter in a cell.

Identifier: GO:0033059
Parent terms: is a cellular process; is a pigmentation
Child terms with annotated genes: cellular pigment accumulation (10); pigment granule organization (13); pigment granule localization (8)
Aspect: biological process
Evidence codes: IBA biological aspect of ancestor; IEA electronic annotation

Genes annotated directly (1):
- POMC (proopiomelanocortin): involved in, IBA; IEA

Further genes annotated to more specific terms (25):
- PMEL (premelanosome protein)
- ABCB6 (ATP binding cassette subfamily B member 6)
- KIF13A (kinesin family member 13A)
- BACE2 (beta-secretase 2)
- RAB32 (RAB32, member RAS oncogene family)
- BLOC1S5 (biogenesis of lysosomal organelles complex 1 subunit 5)
- BLOC1S6 (biogenesis of lysosomal organelles complex 1 subunit 6)
- BLOC1S4 (biogenesis of lysosomal organelles complex 1 subunit 4)
- VPS33B (VPS33B late endosome and lysosome associated)
- CD63 (CD63 molecule)
- AP1M1 (adaptor related protein complex 1 mu 1 subunit)
- HPS4 (HPS4, biogenesis of lysosomal organelles complex 3 subunit 2)
- PIKFYVE (phosphoinositide kinase, FYVE-type zinc finger containing)
- HPS1 (HPS1, biogenesis of lysosomal organelles complex 3 subunit 1)
- AP1G1 (adaptor related protein complex 1 gamma 1 subunit)
- ANKRD27 (ankyrin repeat domain 27)
- OCA2 (OCA2 melanosomal transmembrane protein)
- RAB11A (RAB11A, member RAS oncogene family)
- GPR143 (G protein-coupled receptor 143)
- RAB38 (RAB38, member RAS oncogene family)
- RAB17 (RAB17, member RAS oncogene family)
- VPS33A (VPS33A core subunit of CORVET and HOPS)
- AP3D1 (adaptor related protein complex 3 delta 1 subunit)
- TYRP1 (tyrosinase related protein 1)
- MREG (melanoregulin)
